# Desmoplastic

Organism: Homo sapiens
Source: DisGeNET, all sources
Class: Disease or Syndrome

Score 0.1 to 0.3 (1):
- EWSR1 (EWS RNA binding protein 1)

Score below 0.1, mostly text-mined (116):
- BRAF (B-Raf proto-oncogene, serine/threonine kinase)
- ERBB2 (erb-b2 receptor tyrosine kinase 2)
- FN1 (fibronectin 1)
- CCN2 (cellular communication network factor 2)
- SMARCB1 (SWI/SNF related BAF chromatin remodeling complex subunit B1)
- TIMP2 (TIMP metallopeptidase inhibitor 2)
- TP53 (tumor protein p53)
- CD274 (CD274 molecule)
- CDKN2A (cyclin dependent kinase inhibitor 2A)
- KRAS (KRas proto-oncogene, GTPase)
- MMP2 (matrix metallopeptidase 2)
- PTCH1 (patched 1)
- RET (ret proto-oncogene)
- BAP1 (BRCA1 associated deubiquitinase 1)
- H3P10 (H3 histone pseudogene 10)
- ACTB (actin beta)
- APC (APC regulator of Wnt signaling pathway)
- ATM (ATM serine/threonine kinase)
- BRCA1 (BRCA1 DNA repair associated)
- CAV1 (caveolin 1)
- CD6 (CD6 molecule)
- CD34 (CD34 molecule)
- CD36 (CD36 molecule (CD36 blood group))
- CD44 (CD44 molecule (IN blood group))
- COL1A2 (collagen type I alpha 2 chain)
- COL6A3 (collagen type VI alpha 3 chain)
- COL11A1 (collagen type XI alpha 1 chain)
- CTAG1B (cancer/testis antigen 1B)
- CTNNB1 (catenin beta 1)
- CYP19A1 (cytochrome P450 family 19 subfamily A member 1)
- DCN (decorin)
- DMD (dystrophin)
- DNAH5 (dynein axonemal heavy chain 5)
- ELN (elastin)
- ESR1 (estrogen receptor 1)
- ETV1 (ETS variant transcription factor 1)
- ETV4 (ETS variant transcription factor 4)
- FGF2 (fibroblast growth factor 2)
- FOXO1 (forkhead box O1)
- GATA3 (GATA binding protein 3)
- GBP1 (guanylate binding protein 1)
- GDNF (glial cell derived neurotrophic factor)
- GFAP (glial fibrillary acidic protein)
- GHR (growth hormone receptor)
- GPC3 (glypican 3)
- GLI1 (GLI family zinc finger 1)
- GOT2 (glutamic-oxaloacetic transaminase 2)
- GPC1 (glypican 1)
- HGF (hepatocyte growth factor)
- HSPG2 (heparan sulfate proteoglycan 2)
- IGF1R (insulin like growth factor 1 receptor)
- IL6 (interleukin 6)
- IL11 (interleukin 11)
- INHBA (inhibin subunit beta A)
- PDX1 (pancreatic and duodenal homeobox 1)
- KDR (kinase insert domain receptor)
- KIF5B (kinesin family member 5B)
- LOXL2 (lysyl oxidase like 2)
- MB (myoglobin)
- MKI67 (marker of proliferation Ki-67)
- MMP9 (matrix metallopeptidase 9)
- MTAP (methylthioadenosine phosphorylase)
- MYCN (MYCN proto-oncogene, bHLH transcription factor)
- NGFR (nerve growth factor receptor)
- PAX3 (paired box 3)
- PECAM1 (platelet and endothelial cell adhesion molecule 1)
- PPARG (peroxisome proliferator activated receptor gamma)
- MAPK1 (mitogen-activated protein kinase 1)
- RAD51 (RAD51 recombinase)
- RPE65 (retinoid isomerohydrolase RPE65)
- CCL4 (C-C motif chemokine ligand 4)
- SMARCA4 (SWI/SNF related BAF chromatin remodeling complex subunit ATPase 4)
- SMN1 (survival of motor neuron 1, telomeric)
- SMN2 (survival of motor neuron 2, centromeric)
- SOX10 (SRY-box transcription factor 10)
- SYP (synaptophysin)
- TAF1 (TATA-box binding protein associated factor 1)
- TERF2 (telomeric repeat binding factor 2)
- TGFA (transforming growth factor alpha)
- TGFB1 (transforming growth factor beta 1)
- TGM2 (transglutaminase 2)
- TIMP1 (TIMP metallopeptidase inhibitor 1)
- TNF (tumor necrosis factor)
- TP73 (tumor protein p73)
- UVRAG (UV radiation resistance associated)
- BEST1 (bestrophin 1)
- WNT5A (Wnt family member 5A)
- WNT7A (Wnt family member 7A)
- ADAM12 (ADAM metallopeptidase domain 12)
- PDHX (pyruvate dehydrogenase complex component X)
- MFAP5 (microfibril associated protein 5)
- TP63 (tumor protein p63)
- EIF3H (eukaryotic translation initiation factor 3 subunit H)
- PROM1 (prominin 1)
- CD163 (CD163 molecule)
- TBPL1 (TATA-box binding protein like 1)
- TUBB3 (tubulin beta 3 class III)
- YAP1 (Yes1 associated transcriptional regulator)
- POSTN (periostin)
- HPSE (heparanase)
- CKAP4 (cytoskeleton associated protein 4)
- MMRN1 (multimerin 1)
- PALLD (palladin, cytoskeletal associated protein)
- GREM1 (gremlin 1, DAN family BMP antagonist)
- PALD1 (phosphatase domain containing paladin 1)
- FOXP3 (forkhead box P3)
- CD248 (CD248 molecule)
- MIB1 (MIB E3 ubiquitin protein ligase 1)
- FAT4 (FAT atypical cadherin 4)
- MMRN2 (multimerin 2)
- ARHGAP24 (Rho GTPase activating protein 24)
- SDK1 (sidekick cell adhesion molecule 1)
- CTAG1A (cancer/testis antigen 1A)
- NUTM1 (NUT midline carcinoma family member 1)
- MIR21 (microRNA 21)
- DUX4 (double homeobox 4)

UMLS: C1511789
